Organism: Homo sapiens
Source: TFLink, small- and large-scale evidence

Targets (9):
SSPN RRAS2 IRAG1 EPHB2 ATM NFKB1 HPSE2 ABL2 MADCAM1

Transcription factor: BTF3 (basic transcription factor 3)
